Organism: Aspergillus nidulans FGSC A4
Source: Gene Ontology annotations
Aspect: molecular function
Evidence codes: IEA electronic annotation

Genes annotated directly (1):
- ANIA_03927 (inositol phosphosphingolipid phospholipase): enables, IEA

GO term: mannosyl-inositol phosphorylceramide phospholipase activity
Catalysis of the reaction: mannosyl-inositol phosphorylceramide + H2O = C26-phytoceramide + mannosylphosphorylinositol.
Identifier: GO:0052714
Parent terms: is a inositol phosphorylceramide phospholipase activity
